Gene list: PMC9399837-DataSheet 1.docx-1-AR AR
Species: Homo sapiens
Database: Enrichr library Rummagene transcription factors
Study: PMC9399837
Set type: gene sets mined from supplementary tables of open-access papers
Resource: https://rummagene.com/

Genes (10):
PDGFB, CCNB3, MRTFB, VGLL3, INSR, NR4A3, FGFR1, PRKCB, ERBB2, STAT6
